# QL.p

Organism: Caenorhabditis elegans
Source: WormBase anatomy annotations

post-embryonic cell of pedigree QL.p

Genes expressed here (14):
- ani-1 (Anillin-like protein 1): WBPaper00046615
- cam-1 (Tyrosine-protein kinase receptor cam-1): WBPaper00003653; WBPaper00046000
- ceh-20 (Homeobox protein ceh-20): WBPaper00025016
- cor-1 (Coronin-like protein cor-1): WBPaper00042520
- egl-46 (Transcription factor egl-46): WBPaper00004624
- lin-32 (Protein lin-32): WBPaper00044937
- mab-5 (Homeobox protein mab-5): WBPaper00001492
- mig-2 (Ras-related C3 botulinum toxin substrate 1;Signal recognition particle protein): WBPaper00002878
- mom-5 (Protein mom-5): WBPaper00046000
- pig-1 (Maternal embryonic leucine zipper kinase): WBPaper00027680
- pry-1 (Axin-like protein pry-1): WBPaper00005278
- toe-2 (Target of ERK kinase mpk-1): WBPaper00045422
- unc-40 (Netrin receptor unc-40): WBPaper00002571
- vang-1 (Vang-like protein): WBPaper00055913

Identifier: WBbt:0007276
Parent terms: is a post-embryonic cell
